cervical cancer
Homo sapiens, PTMsigDB

Category: disease-associated sites curated by PhosphoSitePlus

Proteins with sites that go up (3):
- CCDC106 (coiled-coil domain containing 106): S147 up; S130 up; PMID 30885251
- GJA1 (gap junction protein alpha 1): S279 up; S282 up; PMID 15958277
- PLK1 (polo like kinase 1): Y425 up; PMID 27899378

Proteins with sites that go down (1):
- SP1 (Sp1 transcription factor): K16-sm down
